Organism: Sus scrofa
Source: Gene Ontology annotations
Aspect: biological process
Evidence codes: IEA electronic annotation

Genes annotated directly (2):
- HIPK1 (homeodomain interacting protein kinase 1): involved in, IEA
- HIPK2 (homeodomain interacting protein kinase 2): involved in, IEA

GO term: lens induction in camera-type eye
Signaling at short range between the head ectoderm and the optic vesicle that results in the head ectoderm forming a lens.
Identifier: GO:0060235
Parent terms: is a developmental induction; part of lens morphogenesis in camera-type eye
